Virus-Host PPI P-HIPSTer 2020
Organism: Homo sapiens
Source: Enrichr
Each entry lists human proteins that interact, or are predicted to interact, with a virus or viral protein.

## Human rhinovirus A59 2B (P2-B)
Genes: YWHAG, YWHAE, YWHAB, YWHAQ, SFN, YWHAZ, YWHAH

## Human rhinovirus A59 2A (P2-A)
Genes: SRC, STAT1, STAT3, ARHGEF4, ATM, GRB2

## Human rhinovirus A59 3C (P3-C)
Genes: SRC, STAT1, ITGA4, STAT3, EP300, ATM, GRB2

## Human rhinovirus A60 3C
Genes: SRC, STAT1, ITGA4, STAT3, EP300, GRB2

## Human rhinovirus A60 2B
Genes: YWHAG, YWHAE, YWHAB, YWHAQ, SFN, YWHAZ, YWHAH

## Human rhinovirus A61 2A
Genes: SRC, STAT1, STAT3, ARHGEF4, ATM, GRB2

## Human rhinovirus A61 2B
Genes: YWHAG, YWHAE, YWHAB, YWHAQ, SFN, YWHAZ, YWHAH

## Human rhinovirus A61 3C
Genes: SRC, STAT1, ITGA4, STAT3, EP300, GRB2

## Human rhinovirus A62 3C
Genes: SRC, STAT1, ITGA4, STAT3, EP300, ATM, GRB2

## Human rhinovirus A62 2B
Genes: YWHAG, YWHAE, YWHAB, YWHAQ, SFN, YWHAZ, YWHAH

## Human rhinovirus A63 2B
Genes: YWHAG, YWHAE, YWHAB, YWHAQ, SFN, YWHAZ, YWHAH

## Human rhinovirus A63 2A
Genes: SRC, STAT1, STAT3, ARHGEF4, ATM, GRB2

## Human rhinovirus A63 3C
Genes: SRC, STAT1, ITGA4, STAT3, EP300, ATM, GRB2

## Human rhinovirus A64 3C
Genes: SRC, STAT1, ITGA4, STAT3, EP300, GRB2

## Human rhinovirus A64 2B
Genes: YWHAG, YWHAE, YWHAB, YWHAQ, SFN, YWHAZ, YWHAH

## Human rhinovirus A64 3D
Genes: APP, NPM1, CUL3, CDK2, CUL1, YWHAZ, TP53

## Human rhinovirus A65 3C
Genes: SRC, STAT1, ITGA4, STAT3, EP300, ATM, GRB2

## Human rhinovirus A65 2A
Genes: SRC, STAT1, ARHGEF4, ATM, BRCA1, GRB2

## Human rhinovirus A66 2B
Genes: YWHAG, YWHAE, YWHAB, YWHAQ, SFN, YWHAZ, YWHAH

## Ectromelia virus ERPV thymidylate kinase
Genes: DTYMK, BAG3, STAT3, CMPK2, YWHAZ

## Human rhinovirus A66 3C
Genes: SRC, STAT1, ITGA4, STAT3, EP300, ATM, GRB2

## Human rhinovirus A67 3C
Genes: SRC, STAT1, ITGA4, STAT3, EP300, GRB2

## Human rhinovirus A67 2B
Genes: YWHAG, YWHAE, YWHAB, YWHAQ, SFN, YWHAZ, YWHAH

## Human rhinovirus A68 2A
Genes: SRC, STAT1, STAT3, ARHGEF4, ATM, GRB2

## Human rhinovirus A68 3C
Genes: SRC, STAT1, ITGA4, STAT3, EP300, ATM, GRB2

## Human rhinovirus A68 3D
Genes: HBM, UBC, CUL3, CDK2, CUL1, YWHAZ, TP53

## Human rhinovirus A7 2A
Genes: SRC, STAT1, STAT3, ARHGEF4, GRB2

## Human rhinovirus A7 2B
Genes: YWHAG, YWHAE, YWHAB, YWHAQ, SFN, YWHAZ, YWHAH

## Human rhinovirus A7 3C
Genes: SRC, STAT1, ITGA4, STAT3, EP300, GRB2

## Human rhinovirus A71 3C
Genes: SRC, STAT1, ITGA4, STAT3, EP300, ATM, GRB2

## Human rhinovirus A71 2A
Genes: SRC, STAT1, STAT3, ARHGEF4, ATM, GRB2

## Human rhinovirus A73 2B (P2-B)
Genes: YWHAG, YWHAE, YWHAB, YWHAQ, SFN, YWHAZ, YWHAH

## Human rhinovirus A73 3C (P3-C)
Genes: SRC, STAT1, ITGA4, STAT3, EP300, GRB2

## Human rhinovirus A74 3C (P3-C)
Genes: SRC, STAT1, ITGA4, STAT3, EP300, GRB2

## Human rhinovirus A74 2B (P2-B)
Genes: YWHAG, YWHAE, YWHAB, YWHAQ, SFN, YWHAZ, YWHAH

## Human rhinovirus A75 2B (P2-B)
Genes: YWHAG, YWHAE, YWHAB, YWHAQ, SFN, YWHAZ, YWHAH

## Human rhinovirus A76 3C
Genes: SRC, STAT1, ITGA4, STAT3, EP300, ATM, GRB2

## Human rhinovirus A76 2B
Genes: YWHAG, YWHAE, YWHAB, YWHAQ, SFN, YWHAZ, YWHAH

## Human rhinovirus A77 2B
Genes: YWHAG, YWHAE, YWHAB, YWHAQ, SFN, YWHAZ, YWHAH

## Human rhinovirus A78 3C
Genes: SRC, STAT1, ITGA4, STAT3, EP300, ATM, GRB2

